Organism: Homo sapiens
Source: Harmonizome dataset GO Biological Process Annotations 2023
Set type: biological process
Association: gene-biological process associations from curated gene annotations
Measurement: association by literature curation

Genes (7):
AGO2 ACVR1B APELA SYDE1 VEGFA C1QBP SMURF2

Gene list: positive regulation of trophoblast cell migration
Any process that activates or increases the frequency, rate or extent of trophoblast cell migration. (Gene Ontology, GO_1901165)
Link: http://amigo.geneontology.org/amigo/term/GO_1901165
